Pulmonary lymphangiomyomatosis
Homo sapiens, Human Phenotype Ontology gene annotations

Infiltration of smooth muscle-like cells in lymph vessels as well as the lung (pleura, alveolar septa, bronchi, pulmonary vessels and lymphatics as well as lymph nodes, especially in posterior mediastinum and retroperitoneum). Focal emphysema can develop because of airway narrowing, and the thoracic duct may be obliterated. Pulmonary lymphangiomyomatosis may lead to multiple small cysts with a hamartomatous proliferation of smooth muscle in their walls.

Identifier: HP:0012798
Synonyms: Pulmonary myomatosis
Parent terms: is a Lymphatic vessel neoplasm; is a Neoplasm of the lung

Genes with this phenotype in their diseases (3):
- IFNG (interferon gamma): tuberous sclerosis 2 (OMIM:613254, 4/24); Tuberous sclerosis complex (ORPHA:805, frequent)
- TSC1 (TSC complex subunit 1): Tuberous sclerosis complex (ORPHA:805, frequent); Lymphangioleiomyomatosis (ORPHA:538, frequent); lung lymphangioleiomyomatosis (OMIM:606690)
- TSC2 (TSC complex subunit 2): tuberous sclerosis 2 (OMIM:613254, 4/24); Tuberous sclerosis complex (ORPHA:805, frequent); Lymphangioleiomyomatosis (ORPHA:538, frequent); 1 more

Genes in whose patients this phenotype was looked for and not seen (1):
- TSC1 : tuberous sclerosis 1 (OMIM:191100, 0/5)
